Organism: Homo sapiens
Source: miEAA, NPInter mature

microRNAs (1):
hsa-miR-106a-3p

microRNA set: RP11-404E16.1
